# Chemokine interleukin-8-like domain

Organism: Homo sapiens
Source: Harmonizome dataset InterPro Predicted Protein Domain Annotations
Set type: protein domain
Association: protein-protein domain associations by sequence similarity to domain signatures
Measurement: association by computational motif search

Genes (43):
- CCL1 (C-C motif chemokine ligand 1)
- CCL11 (C-C motif chemokine ligand 11)
- CCL13 (C-C motif chemokine ligand 13)
- CCL14 (C-C motif chemokine ligand 14)
- CCL15 (C-C motif chemokine ligand 15)
- CCL16 (C-C motif chemokine ligand 16)
- CCL17 (C-C motif chemokine ligand 17)
- CCL18 (C-C motif chemokine ligand 18)
- CCL19 (C-C motif chemokine ligand 19)
- CCL2 (C-C motif chemokine ligand 2)
- CCL20 (C-C motif chemokine ligand 20)
- CCL21 (C-C motif chemokine ligand 21)
- CCL22 (C-C motif chemokine ligand 22)
- CCL23 (C-C motif chemokine ligand 23)
- CCL24 (C-C motif chemokine ligand 24)
- CCL25 (C-C motif chemokine ligand 25)
- CCL26 (C-C motif chemokine ligand 26)
- CCL27 (C-C motif chemokine ligand 27)
- CCL28 (C-C motif chemokine ligand 28)
- CCL3 (C-C motif chemokine ligand 3)
- CCL3L3 (C-C motif chemokine ligand 3 like 3)
- CCL4L1 (C-C motif chemokine ligand 4 like 1)
- CCL5 (C-C motif chemokine ligand 5)
- CCL7 (C-C motif chemokine ligand 7)
- CCL8 (C-C motif chemokine ligand 8)
- CX3CL1 (C-X3-C motif chemokine ligand 1)
- CXCL1 (C-X-C motif chemokine ligand 1)
- CXCL10 (C-X-C motif chemokine ligand 10)
- CXCL11 (C-X-C motif chemokine ligand 11)
- CXCL12 (C-X-C motif chemokine ligand 12)
- CXCL13 (C-X-C motif chemokine ligand 13)
- CXCL14 (C-X-C motif chemokine ligand 14)
- CXCL2 (C-X-C motif chemokine ligand 2)
- CXCL3 (C-X-C motif chemokine ligand 3)
- CXCL5 (C-X-C motif chemokine ligand 5)
- CXCL6 (C-X-C motif chemokine ligand 6)
- CXCL8 (C-X-C motif chemokine ligand 8)
- CXCL9 (C-X-C motif chemokine ligand 9)
- PF4 (platelet factor 4)
- PF4V1 (platelet factor 4 variant 1)
- PPBP (pro-platelet basic protein)
- XCL1 (X-C motif chemokine ligand 1)
- XCL2 (X-C motif chemokine ligand 2)

Link: https://www.ebi.ac.uk/interpro/entry/IPR001811
